microRNA set: histone H4-R3 methylation (GO:0043985)
Species: Homo sapiens
Database: miEAA, GO Annotations indirect mature

microRNAs (85):
hsa-miR-1260b, hsa-miR-1224-3p, hsa-miR-6873-3p, hsa-miR-195-5p, hsa-miR-503-5p, hsa-miR-1260a, hsa-miR-4311, hsa-miR-6778-3p, hsa-miR-8065, hsa-miR-4524b-5p, hsa-miR-6817-3p, hsa-miR-548ah-5p, hsa-miR-103a-3p, hsa-miR-761, hsa-miR-323a-3p, hsa-miR-8064, hsa-miR-4768-5p, hsa-miR-6732-3p, hsa-miR-7110-3p, hsa-miR-203a-3p, hsa-miR-4524b-3p, hsa-miR-1225-5p, hsa-miR-421, hsa-miR-125a-3p, hsa-miR-16-5p,
hsa-miR-34a-5p, hsa-miR-150-5p, hsa-miR-25-3p, hsa-miR-7161-3p, hsa-miR-24-2-5p, hsa-miR-98-5p, hsa-miR-7705, hsa-miR-92b-3p, hsa-miR-6124, hsa-miR-4761-5p, hsa-miR-5699-3p, hsa-miR-646, hsa-miR-3142, hsa-miR-4524a-5p, hsa-miR-497-5p, hsa-miR-1245b-5p, hsa-miR-346, hsa-miR-186-3p, hsa-miR-548p, hsa-miR-211-3p, hsa-miR-10b-5p, hsa-miR-513a-5p, hsa-miR-193b-3p, hsa-miR-6834-3p, hsa-miR-339-5p,
hsa-miR-93-3p, hsa-miR-192-5p, hsa-miR-3156-3p, hsa-miR-19a-3p, hsa-miR-24-1-5p, hsa-miR-520g-3p, hsa-miR-320a-3p, hsa-miR-1295b-3p, hsa-miR-6838-5p, hsa-miR-185-5p, hsa-miR-15a-5p, hsa-miR-10a-5p, hsa-miR-215-5p, hsa-miR-664a-5p, hsa-miR-6852-3p, hsa-miR-374b-3p, hsa-miR-7845-5p, hsa-miR-6849-3p, hsa-miR-96-5p, hsa-miR-3609, hsa-miR-32-5p, hsa-miR-3909, hsa-miR-4421, hsa-miR-520h, hsa-miR-4786-5p,
hsa-miR-188-3p, hsa-miR-27a-3p, hsa-miR-424-5p, hsa-miR-552-3p, hsa-miR-4794, hsa-miR-545-3p, hsa-miR-92a-3p, hsa-miR-15b-5p, hsa-miR-6833-3p, hsa-let-7b-5p
